Regulator: FOSL2 (FOS like 2, AP-1 transcription factor subunit)
Organism: Homo sapiens
Source: RegNetwork

Targets (221):
ACSL3, ACSM3, AFAP1L2, AHSG, AJUBA, ANKRD30BL, APC2, APOL4, ARHGAP45, ARL4A, ASPSCR1, BCAR1, BCL6, BRCA1, C1orf198, C1R, CARHSP1, CARS1, CBX5, CCL20, CCR4, CD226, CD4, CD7, CDC7,
CIAO1, CLASP2, CLIC1, CLU, COG1, CSAG1, CTAG2, CTSH, CXADR, DAGLB, DEUP1, DHRS1, DHRS2, DLK1, DYNLRB1, EBI3, ECD, ERBB3, EZH2, F3, FDFT1, FOSL1, FOSL2, FUT8, FZD2,
GAGE1, GAGE12F, GAGE2B, GAGE2C, GAGE2D, GAGE4, GAPDH, GATA1, GMPS, GPR162, GSPT1, GTPBP2, GTSF1, H1-1, H1-3, H1-6, H2AC4, H2AC6, H2BC10, H2BC5, H2BC6, H2BC8, H3C1, H3C2, H3C6,
H3C7, H4C4, HCFC1, HCFC1R1, HDAC1, HNRNPR, HOXB9, HOXC10, HOXC6, IBSP, ICAM4, ICAM5, ID1, IGFBP1, IL5, IPO4, ITGB1BP1, ITPRID2, IVL, JUN, JUNB, JUND, KCNH2, KCTD20, KDM5B,
KLF1, KPNB1, KRT18, LMNA, LRG1, LRPPRC, LRRC61, LSP1P4, LSP1P5, LUZP4, MAFK, MAGEA12, MAGEA2, MAGEA3, MAP2K3, MDM2, MDP1, MPV17, MTF2, MTRNR2L1, MTRNR2L2, MTRNR2L4, MTRNR2L8, MYB, MYEOV,
NBPF1, NDC1, NEK2, NFE2, NLE1, NOP53, NOP9, NOS2, NOTUM, NR0B2, NR1D1, NUDT3, NUP153, NUSAP1, OLMALINC, OPA1, OSBPL10, PAGE1, PCK1, PCSK5, PDIK1L, PEG3-AS1, PIK3CG, PLAUR, PMF1,
PPL, PPP2R5C, PRKAR2B, PRKCB, PRMT1, PRMT5, PSMA6, PXT1, RHBDF2, RHD, RIPOR3, RO60, ROCK1P1, RPL13A, RPL9, RTN4, SAMSN1, SAP25, SBK1, SCFD1, SELL, SEPTIN9, SERPINA1, SFRP1, SIVA1,
SKP1, SLC13A3, SLC16A3, SLC18A2, SLC39A5, SLC40A1, SLC4A1, SLC7A5P2, SPHK1, SPN, SREBF2, SRRM1, SULT2A1, SUPT4H1, TEX15, TGFB1, TGFBR2, THOC6, TIMP1, TINF2, TKTL1, TLCD3B, TMEM127, TMEM216, TNFRSF12A,
TRIB1, UBAC1, UBASH3A, UBC, UBR4, UBXN4, UGT2B15, UNC45B, USP20, VAMP5, VAT1L, VWDE, WDR74, XPO4, ZBTB35, ZC3H12D, ZNF175, ZNF460, ZNF512B, ZNF587, ZNF805
